Retina Degeneration MP:0001326
Mus musculus, Enrichr library MGI Mammalian Phenotype Level 4 2024

Set type: genes associated with a phenotype
Resource: http://www.informatics.jax.org/

Genes (82):
Rpgr Sdccag8 Gnptab Bbs10 Tyr Clcn2 Slc1a3 Cep250 Bbs4 Irf3 Sparc Prph2 Ush1c Clcn7 Acbd5 Crx Asic2 Pde6a Cfap418 Prpf31 Pomgnt1 Agpat3 Wdr45 Tub Rras2
Rom1 Smoc1 Whrn Ercc6 Cln3 Bbs1 Mcoln1 Rlbp1 Chsy1 Ttll5 Apoe Rho Cx3cr1 Crb1 Trpm1 Pdgfb Tulp1 Mfrp Gucy2d Alkbh1 Nmnat1 Slc4a5 Rock2 Oat Lztfl1
Rpgrip1 Hsp90aa1 Sema4a Ubb Map3k1 Fscn2 Saxo6 Prkcq Agtpbp1 Pde6b Gngt1 Prpf8 Mfsd2a Bbs7 THUMPD3-AS1 Prpf3 Nphp1 Aire Ttc8 Pcare Cep78 Atp1b2 Cnga1 Pde6d Rpe65
Mertk Nsdhl Rorb Nr2e3 Lpcat1 Prom1 Impg2
